# HEL9217

Organism: Homo sapiens
Source: Harmonizome dataset CCLE Cell Line Gene Mutation Profiles
Set type: cell line
Association: gene-cell line associations by mutation of gene in cell line
Measurement: gene mutation by hybrid capture sequencing

Genes (81):
AAK1, ADAM17, ADAM28, ADGRG4, AKAP9, ALPK1, ALPK2, AMZ2, APC, ARHGEF12, ASPH, BCR, BMP4, CASP4, CASP9, CCDC170, CDC42BPA, CDK11B, CEP43, CHD1, CHL1, CLTCL1, CYP1B1, CYP27B1, DACH1,
DDR2, EIF4E, EP300, EPHA5, EPHA6, ETV1, FGFR3, FLI1, FN1, GRIA3, GUCY2C, ILK, ITGB1, ITPR2, JAK2, KAT6B, KLK3, KLK7, KMT2C, LRP2, MAML3, MAP2K1, MAP3K14, MAP3K4, MAP3K7,
MCM3AP, MCM3AP-AS1, MUSK, NCAM1, NCOA3, NEK3, NPAP1, NR1H2, PASK, PAX3, PCM1, PHF3, PIK3R4, PRKCE, PRKD3, PRKDC, RECQL4, RPS6KL1, SET, STK25, STK31, TEC, TMEM123, TNKS2, TP53,
TP63, TRPS1, TTN, VEGFC, VPS13B, ZFYVE9
